malate transmembrane transport
Drosophila melanogaster, Gene Ontology annotations

A process in which a malate ion is transported across a membrane.

Identifier: GO:0071423
Synonyms: malate membrane transport; transmembrane malate transport
Parent terms: is a malate transport; is a carboxylic acid transmembrane transport
Aspect: biological process
Evidence codes: IBA biological aspect of ancestor; IDA direct assay; IEA electronic annotation

Genes annotated directly (6):
- CG1907 (uncharacterized protein): involved in, IEA
- CG16736 (uncharacterized protein): involved in, IBA
- CG6893 (uncharacterized protein): involved in, IBA
- sea (scheggia): involved in, IDA PMID:18515854
- Dic2 (Dicarboxylate carrier 2): involved in, IBA
- Dic1 (Dicarboxylate carrier 1): involved in, IDA PMID:21130726; IBA

Shown not to apply (1):
- Dic3 (Dicarboxylate carrier 3): involved in, IDA PMID:21130726
